Set: SPECC1
Species: Homo sapiens
Database: Harmonizome dataset Pathway Commons Protein-Protein Interactions
Description: sperm antigen with calponin homology and coiled-coil domains 1. The protein encoded by this gene belongs to the cytospin-A family. It is localized in the nucleus, and highly expressed in testis and some cancer cell lines. A chromosomal translocation involving this gene and platelet-derived growth factor receptor, beta gene (PDGFRB) may be a cause of juvenile myelomonocytic leukemia. Alternatively spliced transcript variants encoding different isoforms have been described for this gene. [provided by RefSeq, Aug 2011] (NCBI Entrez Gene Database, 92521)
Link: http://www.ncbi.nlm.nih.gov/gene/92521
Set type: interacting protein
Association: protein-protein associations from low-throughput or high-throughput protein-protein interaction data
Measurement: association by data aggregation

Genes (356):
PRKDC, BMI1, MPRIP, RPS9, ANAPC2, CLU, RACGAP1, RPL24, SAFB2, ACTG2, CCNO, TPM2, HSBP1, CKS1B, ARPC1A, HNRNPH1, VAV3, TRIM29, RPS16, TPM1, RCC2, ANAPC4, PTBP1, PALM2AKAP2, DHX9,
RPA2, TYMP, PRMT5, MYL6, TUBA4A, ALDH18A1, SPECC1L, PTPN11, RPS13, SPTAN1, MAD1L1, HNRNPA2B1, CA2, HNRNPF, HNRNPK, ANXA6, CORO1B, CDK17, SQSTM1, COG5, CD59, TASOR2, EEF1A1, SMU1, SNRPD2,
KIF24, CTTN, KRT18, GNAI1, MYH9, CCNB1, KRT7, FANCE, NPM1, DAPK3, MYO6, RPL3, RPL18, PDCD6, H4C6, HSPB1, LRRFIP2, TRIM69, GNAS, BCLAF1, RPS3, TUBB3, SMARCA5, SMC1A, HECW2,
CSNK2B, TUFM, MISP, SMC3, HMGA1, RPS15A, AP2A1, WAPL, ANXA8L1, SSBP1, RBMX, GSTP1, PPP1CA, RNF2, CDC23, RBBP7, DLD, EEF1G, MYO1A, PAN2, XRCC6, FYN, PCMT1, H2BC9, DSG2,
CBX7, SCIN, ARF4, CCNB2, ATP5F1A, ANXA8, PCGF2, GNB1, SYNPO, RPL30, VAV2, RAI14, H3C2, ACTG1, EFTUD2, NUCLEOLIN, TPR, ALDH3A2, UBC, FLOT1, COG7, LUZP1, ACTC1, SPRR2A, ANAPC1,
ARPC2, ALYREF, SRBD1, PACSIN3, DBN1, SVIL, GNAI3, BSG, PPP1R12A, GSN, RPS25, RPL12, PDS5B, DYNLL1, HSPA5, NONO, HTRA1, RPL36, TAOK2, RING1, MYO1C, GPRC5A, CHCHD6, CDKN1C, ABLIM1,
RPL21, RPS11, PPP1R9B, RUVBL1, PGK1, RPL26, EIF4A3, PCGF6, ANXA4, SNRNP200, POC1B, ESPL1, PRDX1, RPL4, ATAD3A, SERPINB5, RPS20, KRT8, GNB4, ERH, SHC1, CBLB, RPL23A, PLEC, PABPC1,
FLNA, ACTR3, ALPP, ARPC3, CPM, TMOD3, EXOC4, SPTBN2, PHGDH, RPS18, IMPDH2, HSPD1, ACTR2, TJP1, ALPG, SPTBN1, CDKN1B, SHMT2, RPS23, HNRNPH2, KRT17, PPP6R3, DST, SPRR2E, HSP90AB1,
MYH14, LMO7, GSTM1, CORO1C, RPL31, MYO3B, CLTC, SLC25A4, SAMM50, EZR, CBR1, CDC27, CPS1, DDX6, SOS1, RPS14, RPL35A, CFL2, RAD21, RRAS2, CDK5, CCM2L, INF2, CDC25C, EEF2,
PPIA, GSTM3, AAR2, FSCN1, RPS28, MYO18A, USP20, GDI2, ANXA2, ARPC5, STAG2, SLC25A3, HNRNPA1, SPRR2B, CAPZB, DCAF7, UACA, NEXN, DDX39B, CCNA2, PPL, ILF3, DNAJA2, CHCHD3, LUC7L2,
HSPA8, GNG12, SRP14, C1QBP, DLST, SKP1, ARPC4, MYO1B, EGFR, RPL10, RPS3A, WDR1, LIMA1, PKM, HNRNPU, DAXX, TUBB, EXOC3, TUBB4B, CKS2, DYNC1H1, PAWR, ACTN1, RPL17, CHTOP,
HADHB, BCLAF3, LGALS1, PKMYT1, SERPINH1, UGDH, PRPF8, POLDIP3, SNRNP40, GRWD1, GNB2, LMNA, AP2M1, ABLIM3, PRMT1, FLOT2, IQGAP1, RTN4RL2, RPS5, LYN, GMFB, DUT, FLNB, CAPZA2, PHC2,
POC1A, SKP2, THRAP3, AP2B1, PDLIM7, CSNK2A1, CDK1, H2AC19, AP2S1, UBE4A, CFL1, MYL12A, RPS8, FOLR1, LYPD3, ACTN4, NSUN2, RPL23, PPP3CA, DDX39A, PPP1CB, ANAPC7, HSPA1L, SRP9, SRSF10,
RPL7, MATR3, HNRNPA1L2, PDS5A, GRB2, CAMK2D, TRAF2, RAD17, RPLP2, DDX5, RPS26, EIF4A1, FLII, STOM, HNRNPCL1, ITPR3, IDE, S100A6, EPPK1, UBB, ABCG2, RPL18A, PLS3, RPL27, IPO7,
RUVBL2, WEE1, GNAI2, TUBA1B, RPL27A, MYH10
